# Todd Paralysis

Organism: Homo sapiens
Source: Enrichr library DisGeNET
Set type: genes associated with a disease
Resource: https://www.disgenet.org

Genes (9):
MOG UNC45B APP TRPM7 ATP7A SIRT1 CHRND BCHE INS
